TRIM41 (Homo sapiens): relations recorded in MSigDB transcription factor motif sets

TRIM41 has its expression controlled by ELK1; ETS1; ETS2; ETV7; GABPA; GABPB2; MAZ; PAX4; SP1; TCF3; VDR.